myeloid cell differentiation
Homo sapiens, Harmonizome dataset GO Biological Process Annotations 2025

The process in which a relatively unspecialized myeloid precursor cell acquires the specialized features of any cell of the myeloid leukocyte, megakaryocyte, thrombocyte, or erythrocyte lineages. (Gene Ontology, GO_0030099)

Link: http://amigo.geneontology.org/amigo/term/GO:0030099
Set type: biological process
Association: gene-biological process associations from curated gene annotations
Measurement: association by literature curation

Genes (58):
ACIN1, AHSP, ALAS2, ATP5IF1, BLVRB, CASP3, CDIN1, CDKN2B, CEBPA, CEBPB, CEBPE, CSF2, DYRK3, EPX, EVI2B, FLVCR1, GATA1, HCLS1, HIPK2, HSPA9, IFI16, IKZF1, IL11, INHA, INHBA,
JAK2, KAT6A, KAT8, KIT, KLF1, KMT2E, LYN, MAF, MFHAS1, MPIG6B, MYB, NCOA6, PRDX3, PRKX, PTPN2, RACGAP1, RASGRP4, RPS14, RPS19, RUNX1, SLC1A5, SLC25A38, SLC25A5, SNRK, SPI1,
TAL1, TET2, THPO, TIRAP, UBA5, UFL1, ZBTB16, ZFPM1
